# abnormal mitotic spindle midzone assembly

Organism: Schizosaccharomyces pombe
Source: PomBase single-locus phenotype annotations

A microtubule cytoskeleton organization phenotype observed in the vegetative growth phase of the life cycle in which formation of the mitotic spindle midzone, the area in the center of the mitotic spindle where the spindle microtubules from opposite poles overlap, is abnormal.

Genes whose perturbation gives this phenotype (2):
- mal3 (microtubule-binding protein Mal3): mal3+ (wild_type, Overexpression, microscopy) PMID:9348288
- mis19 (protein Mis19): kis1-1 (amino_acid_mutation, Not assayed or wild type, microscopy) PMID:25375240

Further genes annotated to more specific terms (1):
- cut7 (kinesin-5 family plus-end directed microtubule motor, bimC subfamily Cut7)

Identifier: FYPO:0003304
Synonyms: abnormal mitotic spindle midzone assembly during vegetative growth; abnormal spindle midzone assembly involved in mitosis
Parent terms: is a abnormal mitotic spindle assembly
Child terms with annotated genes: abolished mitotic spindle midzone assembly (1)
